DNA-3'-diphospho-5'-guanosine diphosphatase activity
Macaca mulatta, Gene Ontology annotations

Catalysis of the reaction: a 3'-end 2'-deoxyribonucleotide-3'-diphospho-5'-guanosine-DNA + H2O = a 3'-end 2'-deoxyribonucleotide 3'-phosphate-DNA + GMP + 2 H+.

Identifier: GO:0120108
Synonyms: DNA-3'pp5'G guanylate hydrolase
Parent terms: is a pyrophosphatase activity
Aspect: molecular function
Evidence codes: IEA electronic annotation

Genes annotated directly (1):
- APTX (aprataxin): enables, IEA
